positive regulation of transcription by transcription factor localization (GO:0061586)
Rattus norvegicus, miEAA, GO Annotations indirect mature

microRNAs (2):
rno-miR-31a-5p, rno-miR-145-5p
